# TBX10 (T-box transcription factor 10)

Organism: Homo sapiens
Source: ChEA3 tissue library, skin
Content: genes co-expressed with the factor in samples of this tissue

Co-expressed genes (299):
AC104057.1, AC104073.1, OR51B8P, RP11-667F9.1, CENPIP1, GRM8, NFYAP1, INTS4P2, RP11-454P7.3, PCDHA3, RP11-345K9.3, MED15P7, BAGE2, OR51I2, SPATA31C2, MED15P1, TUFMP1, POTEG, GRAMD4P2, CCDC144NL, NF1P8, OR52D1, RP11-536C10.10, AC000362.1, RP11-299H22.3,
POTEI, INTS4P1, AKAP8P1, PCDHA8, TPTE, OR51B6, OR8D2, RP11-702C7.1, OR51M1, OR51Q1, OR8D1, OR51J1, POTEE, RP11-335E8.1, OR51I1, RP11-536C10.26, INTS4, PES1P1, CLPSL1, OR8B6P, AC104389.31, ANKRD30A, OR8B8, OR51B3P, RYR2,
OR8G3, GS1-600G8.4, NF1P6, CTD-2269E23.3, RP11-262H14.5, LA16C-3G11.7, OR8B2, AC073091.2, EPHA3, SUCLA2P2, PCDHA2, MYH4, RP13-492C18.2, ATXN3L, PMPCAP1, OR51B2, SRSF1P1, OR51B5, OR8B4, MYH13, OR8X1P, RP11-419C19.3, EIF3FP1, RP11-746P2.3, OR8B10P,
MYH1, RP11-91P24.3, AC009310.1, OR8Q1P, PCDHA7, OR8G2P, OR51A10P, RP11-275A14.1, FAR2P4, OR8C1P, RP11-42L13.3, RGPD2, TMPRSS5, OR10D3, PDE3A, NBPF5P, PHF2P2, GOLGA2P11, RP11-601H16.1, AC000374.1, GTF2IP13, OR8A2P, AC136616.1, FOXR2, RPL32P14,
OR8G1, SLITRK5, DUXAP9, AACSP1, RP11-419C19.1, FAR2P1, OR8B9P, MS4A13, TRPM3, WI2-88277B6.1, CTD-2269E23.2, SLC6A10P, POTEH, RP11-328P23.2, RP11-467M13.3, OGT, MZF1, OR51AB1P, MOCOS, ZNF608, SUCLG2P4, VENTXP3, RPP40P1, RP11-498E11.2, RP11-419L9.1,
DPPA3P3, DNM1, OR3D1P, FAR2P2, ALK, OR8B1P, OR51K1P, PCDHA10, KRT8P4, OR13G1, OR6L2P, PHB2, ST8SIA4, CTD-2134P3.2, RP11-1415C14.3, TMTC2, AL356585.1, AL356585.2, OR8G5, SALL4P1, MORC4, BX072566.1, RP11-167P23.4, HERC2P2, WDR27,
RP11-373A6.1, AGMO, PRSS33, MEOX2, PCDHA6, RP11-1023L17.2, RP11-124L9.2, AC002075.3, BX004987.1, RP11-401G5.1, ABCC6P1, RP11-848G14.5, INTS3, BICD1, ACTBL2, AP000705.6, RP11-366M4.14, WWP2, HNRNPA1P29, RAC1P9, COL9A3, SNX18P12, NSUN5P1, SLC25A24P1, NTN3,
RP11-347H15.5, SYTL5, RP11-344E13.1, EYA4, RP11-697E23.1, SOX5, TAS2R3, CCDC102B, CCDC144BP, AC087499.5, AL589743.1, GRAMD4P4, KCNV2, SLC16A6P1, MELTF, SMG1P5, CYCSP6, ACP6, KNTC1, VN1R53P, GAMTP2, NF1P7, USP34, DYNC2H1, POTEB,
DNHD1, BMS1P22, CTB-118P15.3, PPFIBP1, NBPF6, ANKRD18A, SLC26A2, USP24P1, NAA11, SLC25A24P2, RP13-146A14.1, TNRC6A, MMP16, RP11-328P23.3, SAGE1, TXNL1P1, ZNF800, RP11-206P5.2, SNX18P3, SPICE1, OR5AW1P, PCDHB17P, RHPN1, SHROOM4, PCDHA5,
OR8B3, BOD1L1, SLC5A3, CREBZF, BIRC6, RP11-378I6.2, DPY19L3, NBPF4, OR6C70, RARRES2P2, GOLGA8A, AP000769.1, AC009477.7, POLR2J2, NBEA, PCDHA11, HGF, GRIA2, AL050303.11, DCAF8, ADAM22, POTEF, PHB1P13, FAM186B, PCDHA9,
HEATR1, MYSM1, IRS2, RP11-218E15.1, CH17-38B12.4, UBR4, RP11-288C17.1, COL19A1, RP11-42L13.2, CDRT15P5, ADGRV1, TET1P1, MGAT2P2, CCDC14, KHDC4, ZNF594, RBM39, HMGCR, SORCS1, TICRR, GS1-541M1.2, HERC2P4, DNM3, NF1P10, HERC2P10,
ZNF780B, ZMYND8, MTAP, SREK1, RBM15, STX16, SLC25A15P4, RP11-378I6.3, RPL32P3, MED15P8, ZNF75BP, UGGT2, RP13-492C18.1, WASH5P, ATR, LUC7L3, UBE2V1P12, POLQ, RP11-746P2.6, TP53TG3HP, PDCD11, PDLIM1P3, THADA, MGAT2P1
